Organism: Homo sapiens
Source: ChEA3 tissue library, prostate
Content: genes co-expressed with the factor in samples of this tissue

Co-expressed genes (300):
PRRC2A, CAPN15, HCFC1, DAZAP1, FBRSL1, REXO1, SBNO2, PRR12, CEP170B, RAI1, SETD1A, CHERP, WDR90, ARHGAP33, WIZ, BRF1, SCAF1, ILF3, TBC1D10B, RNF44, CAMSAP3, AJM1, ZC3H18, KMT2B, MTA1,
PHRF1, PRRC2B, RAVER1, UNKL, SBF1, NDOR1, BAHCC1, SRCAP, SETD1B, GNA11, CABIN1, DNM2, RP11-958N24.1, BICRA, TNRC18, FBRS, ZC3H4, TAF4, DIDO1, RABL6, SF3A2, ATN1, MAP2K7, KLF16, CSNK1G2,
PKD1P1, SSBP4, ELL, CACTIN, UBALD1, SAMD4B, MTCL2, MLLT1, AXIN1, LRRC45, TELO2, CIC, CLUH, UPF1, MAML1, INTS1, ZNF865, CSNK1D, ZNF598, SEC16A, RPTOR, NFIC, MAP1S, EPN1, PIEZO1,
CASKIN2, SREBF2, STK11, ADAT3, GRK2, TAOK2, GSE1, PCNX3, POM121C, MLLT6, WDR81, PAK4, BRD4, HMG20B, PIAS4, FAAP100, KLHDC4, MGRN1, MIDN, SACK1H, MYBBP1A, GIGYF1, DHX34, AGAP3, TTYH3,
ANAPC2, E4F1, EPS15L1, KDM4B, TRRAP, GPSM1, PTBP1, MED25, NCOR2, BTBD2, SNAPC4, DVL3, FOXP4, PELP1, PLXNB2, RAB40C, BRD1, SPHK2, CAMTA2, FZR1, RTEL1-TNFRSF6B, ZNF512B, AKT2, DTX2, CCDC97,
FOXK2, SCARB1, TET3, MTSS2, ASPSCR1, POLE, KHSRP, KMT5C, PKD1, GATAD2A, EDC4, IRF2BP1, BCL9L, SF1, KMT2D, LRCH4, SLC29A2, AP3D1, TMEM259, PRR36, FBXO46, TRABD, RBM14, SCRIB, FOXK1,
ULK1, STRN4, LMTK3, PIDD1, PACS2, PTPRS, EHMT1, FASN, BRPF3, GMEB2, SLC26A1, ZC3H3, RP11-5A19.5, SPPL2B, CCDC88C, PRAG1, ZDHHC8, XRCC3, PIP5K1C, PI4KA, SCARF2, PKD1P6, MDC1, EP400, TPRN,
LRP5, TSC22D4, CTD-2318O12.1, KDM6B, MIER2, RANBP3, ATP13A1, CTDP1, CHTF18, DENND1A, MAST3, ABHD17A, ZNF276, NPRL3, PPAN-P2RY11, NELFA, GAK, LLGL2, PRR5, MEX3D, ZNF142, MAFK, NSMF, CCDC85C, CYBC1,
BAZ2A, ZNF335, LRFN3, EIF4G1, CSNK1E, SAFB, ZMIZ2, RAP1GAP2, SYMPK, CNTROB, SGSH, CC2D1A, TRIM11, RHOT2, OSBPL5, C21orf58, PRDM15, MAP3K11, NUMBL, POLRMT, PCNT, TUBGCP6, NUP210, LARP1, BCAR1,
CNOT12, KLHL25, MUM1, KIF1C, CHAF1A, RNPS1, SLC38A10, ABCC1, ARHGEF34P, MYO1C, MAU2, ARHGDIA, NLGN2, WDR24, ZNF592, RP11-192H23.4, SRRM2, KLHL26, ZNF282, AGPAT3, ESRP2, SIPA1L3, TLE3, CPSF7, MFSD12,
ANKRD52, GTPBP3, DTX2P1, ZNF316, SLC12A7, JUND, LETM1, ZC3H7B, RNF126, CTBP1, ABL1, AKT1, ABCA2, NRARP, BRAT1, TCF3, CNOT3, NDST1, TONSL, KLC2, GMIP, AMDHD1, SMCR8, PROSER3, SPTBN2,
ATXN2L, ZNF628, RFX1, KDM5C, TMPRSS9, SNRNP70, GTF3C1, GGN, DMWD, NPDC1, RARA, TMEM184A, DNAAF5, PIGQ, OGFR, SYVN1, UBE2O, FAM53B, GRIN1, VPS9D1, MYO18A, TBC1D16, SMPD4, MFHAS1, MED26

Transcription factor: DOT1L (DOT1 like histone lysine methyltransferase)
